Organism: Danio rerio
Source: Gene Ontology annotations
Aspect: biological process
Evidence codes: IBA biological aspect of ancestor; IMP mutant phenotype

Genes annotated directly (4):
- nes (nestin): acts upstream of or within, IMP PMID:20174467
- gli1 (GLI family zinc finger 1): acts upstream of or within, IMP PMID:10331983
- cep104 (centrosomal protein 104): acts upstream of or within, IMP PMID:31412255
- chd7 (chromodomain helicase DNA binding protein 7): involved in, IBA

Further genes annotated to more specific terms (31):
adgrg1, cad, diras1b, dlx3b, dlx4b, dlx5a, dock1, egr2b, erbb3b, fgfr1a, foxd3, gmds, hgfa, homer2, hoxb1a, kifbp, klf6a, lhx2b, mdga2a, mib1, neurog1, nsfa, oxr1b, rest, sbf1,
snf8, st8sia6, tbx5a, tncb, vax1, vax2

GO term: cranial nerve development
The process whose specific outcome is the progression of the cranial nerves over time, from its formation to the mature structure. The cranial nerves are composed of twelve pairs of nerves that emanate from the nervous tissue of the hindbrain. These nerves are sensory, motor, or mixed in nature, and provide the motor and general sensory innervation of the head, neck and viscera. They mediate vision, hearing, olfaction and taste and carry the parasympathetic innervation of the autonomic ganglia that control visceral functions.
Identifier: GO:0021545
Parent terms: is a nerve development
Child terms with annotated genes: olfactory nerve development (4); optic nerve development (7); trigeminal nerve development (4); abducens nerve development (1); facial nerve development (5); glossopharyngeal nerve development (2); vagus nerve development (3); cranial nerve morphogenesis (10); lateral line nerve development (10); cranial ganglion development (3)
